Transcription factor: ZNF460 (zinc finger protein 460)
Species: Homo sapiens
Database: ChEA3 tissue library, ovary
Content: genes co-expressed with the factor in samples of this tissue

Co-expressed genes (300):
FLJ42102, FAM20A, AGO2, ZNF264, RABGAP1L, PARP12, H2AC6, PHC3, FGD2, ZNF737, RP11-680L20.1, AC004953.1, RP11-176H8.1, AKAP13, ZNF552, HRNR, SFT2D2, GSN, LRIG2, AMER1, RP5-1000K24.2, AC013429.5, FAM184B, CIROZ, TNRC6B,
RPL17P17, AC009967.3, RP11-114M5.1, ZNF280D, ATXN1, ZNF587, ZNF506, PLCG2, RNF115, CLCC1, INO80D, AKR1D1P1, C2, RALGAPA2, FIS1, ASAH2B, IFIT6P, WDFY4, RP11-38O14.5, AC006499.2, AC005477.1, FRG2LP, RBM47, RP11-618I10.4, MAPK6P2,
PLA2G4B, UGT1A12P, CYP7B1, RPL32P35, WIPF1, SIGLEC30P, TAAR3P, FGGY, HLFP1, TTC28, OR2T11, MMRN2, ARL6IP1P2, RP11-472I20.6, ZNF8, RP11-790I12.6, PKD1L2, AC019178.2, IL3, RP11-618N24.1, TXNDC15, CD2, MAF, CSRNP3, DAPK2,
RBM22P13, KIF26B, MAPKAPK5, MRPL57P8, KMT2C, RP11-35N6.6, SETP6, AC016582.2, MTND5P2, RP11-697H10.1, SIRT5, FAM151A, ZNF354B, FCN3, RPS19P6, ZNF814, RP11-571M6.15, AGO3, POMK, ICA1L, GRHL3, RP11-545G3.2, TEX29, KCND2, PCMTD1,
G6PC2, PALMD, LPP, FAM90A11, POU6F1, SP100, AF011889.5, PHB1P2, ZBTB10, ZBTB20, TCEA3, KREMEN1, RP11-476C8.2, TRBV18, AC018463.4, SAR1AP1, USF1P1, EIF5AP4, GJB7, CD247, LRP1, ZNF596, CFL1P5, PLAC9, AC006466.5,
ZNF583, SMYD1, CTA-246H3.8, BOLL, VPS11, ILDR2, HMGN1P14, CD48, DENND2D, ST13P2, IGHV3-22, RP11-151H2.3, CAPN3, DIPK2B, NAA11, PRORSD1P, UBN2, RPL7P35, PIAS2, LAPTM5, RP11-488C13.1, RP11-385M4.2, TULP4, CPHL1P, SULT1B1,
BIRC6, MPC1L, LL22NC03-22A12.12, RP11-874G11.1, RP11-404G16.2, RASL12, PDZRN3, C1QC, ZNF772, KB-1183D5.16, APOL6, ZNF543, RFX3, ZNF558, PTCH2, RP11-346C16.1, TMEM63A, RP11-429A20.2, TRIM22, GPR52, RP11-10A2.1, CLVS1, TNPO1P1, TUBB8P6, COL1A2,
FCRL5, CHST5, WTIP, SRARP, CTC-359D24.3, MAN2B1, CARD14, ESR1, MYL6BP1, MTND4P16, ACOD1, PTGDR, FOXI2, PODNL1, KAT6A, GRAMD4, NKD1, DRC5, MUC6, IGLV10-67, RP11-325E5.4, METTL15P1, ZNF519, RPL29P11, PRR18,
IGBP1P1, TBC1D13, MYRIP, PTPRC, YTHDF2P1, NHLRC3, PHB1P7, IL17REL, EEF2K, SRGAP3, ENOSF1, KIAA1217, ADAM3A, MOCS3, BRWD3, TMT1A, MBOAT1, FYTTD1P1, APOC4, CECR2, GADD45G, LRRC63, PPP2R2D, MAPK6P4, IGLV2-33,
IGLV2-18, KRTAP10-8, RPL7P41, ZNF844, FAM227A, SPINK9, MS4A4E, AC110926.4, FAM174B, RP11-274J7.3, NHP2P1, GAS7, SAMD11P1, MPEG1, ST6GALNAC5, AGGF1P1, RP11-324H7.1, ZFAT, ZNF805, ZNF124, PIK3C2B, HECA, GIMAP8, GRAMD4P8, LRRN4CL,
NAB1, SYNE2, XRRA1, MPV17L, OR52X1P, RP11-506B6.7, COL6A3, AKAP1, FBXO15, ZFYVE26, AC129492.1, RP11-1221G12.2, C3orf22, ADA2, KRT18P15, KCTD12, BIVM-ERCC5, TBC1D32, TMEM116, MTND2P12, DOK2, DUOX1, HLA-DQA1, AC003006.7, ZNF254,
ZNF646, ANKRD23, ZDHHC21, WDR74, FAM227B, N4BP2L2, VPS13C, LGMN, SMAD2, CD163, ATP9A, RP11-532F6.2, CTD-3035D6.1, KLHDC10, RNF150, OR7E39P, COX20, CTD-2540L5.9, HOPX, AC062016.3, UBE2D3P1, TEX101, OR6J1, KYNU, RORA
